Set: znf280b
Organism: Homo sapiens
Source: Harmonizome dataset GeneRIF Biological Term Annotations
Set type: biological term
Association: gene-biological term associations from literature-supported statements describing functions of genes
Measurement: association by literature curation
zinc finger protein 280B. The protein encoded by this gene is a transcription factor that upregulates expression of MDM2, which negatively regulates p53 expression. This gene is highly expressed in prostate cancer cells, which leads to a reduction in p53 levels and an increase in growth of the cancer cells. Several transcript variants have been found for this gene, but only one of them is protein-coding. [provided by RefSeq, Jan 2015] (NCBI Entrez Gene Database, 140883)

Genes (4):
GUCY1A1, PRAME, TP53, ZNF280B
